microRNA set: AGAUUGU
Species: Mus musculus
Database: miEAA, miRBase Seed family mature

microRNAs (1):
- mmu-miR-3086-5p
